Organism: Homo sapiens
Source: MSigDB 2026.2.Hs, WikiPathways

Members (10):
AJUBA, IL1A, IRAK1, NFKB1, PRKCZ, SQSTM1, TIFA, TRAF6, UBE2N, UBE2V1

Set: WP_INTERLEUKIN_1_INDUCED_ACTIVATION_OF_NF_KB
Interleukin 1 induced activation of NF kB
Exact source: WP3656
